NFKB1 (nuclear factor kappa B subunit 1)
Homo sapiens, ChEA3 tissue library, lymphatic

Content: genes co-expressed with the factor in samples of this tissue

Co-expressed genes (300):
CTA-276O3.4, RP11-253I19.4, RP11-478C6.4, RUBCN, AKR1B10P2, COX7CP1, AC107081.1, CTB-20D2.1, RP3-453I5.2, RP11-712B9.6, AL132640.1, AC011742.3, RP11-792A8.3, AC131263.1, RPS17P5, MTCO2P2, RP11-46H11.2, AC008074.1, RP11-109N23.5, RP11-201O14.2, RP11-182I10.1, RP13-130D24.1, ZBTB21, AL353662.1, TNFAIP6,
RPL21P123, ABCB11, TPM4P1, MTRNR2L5, AC073657.1, MTRNR2L7, AC004824.1, AC004824.2, NONOP2, RP1-223H12.5, AC010522.1, BCL2L12, STC1, AL590762.11, CYP2B7P, C10orf95, AC007347.1, GJB2, EBAG9P1, CTC-454I21.3, PTH2R, RP11-1113L8.6, RP11-491H9.4, RP11-62J1.3, AC004953.1,
OR52U1P, RP11-77K12.7, CD44, RP3-425C14.6, MGAT4EP, CH17-60O17.11, IGHVII-44-2D, NUBP1, UPF3AP3, AL645728.1, RBMY2FP, ZNF284, TRAJ4, IL1B, NDE1, RP11-417N10.5, IGKV1D-16, RP11-300D11.3, RP11-829H16.5, SRSF12, SNRPGP4, FAM221B, PABPC1P1, CADM4, TRAJ17,
RP4-673D20.5, MIPEPP1, AP000662.9, RPS20P15, RP11-544M22.3, OR8S1, TRAJ30, AC016894.1, PPM1D, RBBP8P1, KLF3P1, RP5-1073F15.1, RP11-142L1.3, CYCSP32, SDHDP2, ARFGEF2, AC062016.2, RP11-266I3.1, MTNR1B, MYL12BP2, RP11-573M3.3, NDUFA8P1, TUBB4BP2, RP11-109M19.4, RPL26P35,
AANAT, TBX4, IFNA5, PABPC1P3, RP1-27O5.3, AKR1D1, MKI67P1, KRT8P34, CTB-10G5.1, RP11-883G10.1, MTATP8P2, RP11-378G13.2, RP11-807E13.2, EIF2S2P5, PXT1, ADAMTS9, PIWIL2, AC006195.2, GDPD4, RP11-212D19.5, AC013267.1, RP11-428L21.2, RP11-383F6.1, RPS3P2, MTND4P23,
AP001258.5, ZNF519P4, AC005086.1, HMGN1P36, CTC-435M10.3, ARHGAP19-SLIT1, UBE2CP2, PNLIPP1, AL022397.1, CTD-2349B8.1, LTV1P1, RP11-114G11.3, EREG, RP3-391O22.3, POU5F1P6, ZIK1P1, BNIP3P27, CTD-2623N2.3, FAM197Y6, RP11-30L15.4, RP11-15P13.1, CYCSP55, RPS4XP14, VRTN, CCDC62,
AL355480.2, CDH10, RP11-588L15.1, IGKV3D-20, RP11-708L7.9, FAM9B, RPL34P6, MTND3P1, RPL23AP35, CTD-3116E22.6, CLN6, AMD1P4, ART1, FAM228A, PSMD10P1, HIVEP2, CHST10, CTBP2P4, RP11-684B2.3, WHAMM, RP4-631H13.6, RP11-383J24.2, STX8P1, TNIP3, RP11-1109M24.14,
AP000936.1, RP3-342P20.2, PAPOLG, RP11-545M17.2, CTC-308K20.4, CTBP2P6, RPL12P18, PPP1R13B, SIPA1L1, GS1-124K5.10, RP11-96O20.4, GAPDHP62, RP11-314N13.10, FTLP10, NAP1L6P, SUN3, PNPLA5, AL596220.1, ZG16, FAM197Y2, SLC22A9, HNRNPA1P3, PRMT8, TRAJ8, ENPP7P8,
HMGN1P3, ATP13A3, RPL35P2, AF111168.1, IGKV3D-7, GIT1, GID4, KDM7A, NECAP1, BCLAF1P2, HEXIM2, OPRM1, OTUD4, ZNF416, RP11-29H23.5, MYL7, GLIS3, RP11-428G5.7, RP11-718B12.5, CLEC9A, MTCO3P21, CFAP206, PRSS55, SLC18A1, AC092933.4,
RNF111, RP5-837O21.2, PLSCR2, OR10AE1P, FOXI3, TMEM210, LHX4, RP11-603J24.9, CTHRC1P1, TMED11P, AC079248.1, RTBDN, FRMD7, OCLM, RAB7B, RP11-333E13.2, RP11-420K14.3, AMBN, MTRNR2L2, RP11-692M12.5, TRAJ10, VWA3B, RXFP1, RP11-368M16.3, MAS1,
SCAF4, NUCLEOLINP1, RP11-597D13.7, DNAI3, RP11-483G21.3, AL356289.1, GPR25, RP11-423E7.1, ADCY2, NDUFB5P1, RPL7AP10, TLK1, OR7E115P, AC008522.1, CTC-512J12.7, NSRP1P1, IGKV1D-27, RP11-406H23.5, ZNF562, PABPC1L2A, RP1-37M3.8, OR7A17, AMT, BACH1, DCAKD,
FOXP1, GABRB2, RPS15AP10, P2RX3, CCR7, RP11-322D14.1, SMTNL1, CHRNB3, RP11-531F16.3, RP11-668G10.2, RPL7P41, HEATR6, MAPK6P3, RAPSN, RPL7L1P10, CEP192, PHACTR2P1, HSF5, CABLES2, NDUFB8P2, PRSS40A, STK31, RP11-267N12.2, TPP1, RP11-462B18.1
